Organism: Mus musculus
Source: miEAA, miRPathDB GO Biological process mature

microRNAs (2):
- mmu-miR-3078-5p
- mmu-miR-3086-3p

microRNA set: histone H4 acetylation
